# response to amyloid-beta

Organism: Homo sapiens
Source: miEAA, miRPathDB GO Biological process mature

microRNAs (21):
hsa-miR-9-5p hsa-miR-126-3p hsa-miR-29b-3p hsa-miR-125b-5p hsa-miR-302a-5p hsa-miR-133a-3p hsa-miR-21-5p hsa-miR-490-5p hsa-miR-223-3p hsa-miR-451a hsa-miR-203a-5p hsa-miR-140-5p hsa-miR-630 hsa-miR-3186-3p hsa-miR-133b hsa-let-7g-3p hsa-miR-125b-1-3p hsa-miR-155-5p hsa-miR-203a-3p hsa-miR-29a-3p hsa-miR-143-3p
